Set: areflexia
Species: Homo sapiens
Database: Harmonizome dataset HPO Gene-Disease Associations
Description: Absence of neurologic reflexes such as the knee-jerk reaction. (Human Phenotype Ontology, HP_0001284)
Link: http://compbio.charite.de/hpoweb/showterm?id=HP:0001284
Set type: phenotype
Association: gene-phenotype associations by mapping disease genes to disease phenotypes
Measurement: association by data aggregation

Genes (113):
MYOT, LIFR, JAG1, POMT2, ALG6, OCRL, NEFL, SLC12A6, SBF1, SLC52A2, KIF1B, FHL1, DNM1L, ZC4H2, GAA, FIG4, PRX, MTM1, RETREG1, NEB, ATXN3, KIF1A, VPS13A, ORAI1, ACTA1,
POLG, MPV17, SPTLC1, GAN, STIM1, PEX5, ERCC6, CHCHD10, PDSS1, DNM2, CHMP2B, MYH14, WNK1, VAPB, SETX, SBF2, TECPR2, RMND1, PEX1, RAB7A, LAMB2, FKTN, RYR1, CRPPA, TRIM32,
ACO2, BIN1, MTRFR, PMP22, FGD4, GDAP1, TRIM2, ATXN1, ALG1, SOX10, DYSF, PIK3R5, UBA1, SPEG, CNTN1, PLA2G6, ABCD3, TWNK, TCAP, SMN1, ASAH1, LARGE1, GOSR2, PRNP, TYMP,
HSPB1, HSD17B4, SACS, FXN, DST, PNPLA6, DCAF8, BICD2, LAMA2, RNF170, LMNA, FLVCR1, LPIN1, MEGF10, PNPLA2, PRICKLE2, TTPA, DNAJB2, SNAP29, LRSAM1, MED25, CFL2, INF2, TRPV4, EGR2,
PLEKHG5, HSPB3, KARS1, HSPB8, AARS1, NDRG1, RAI1, PRPS1, CD59, MPZ, APTX, MFN2, REEP1
